UV iModulon
Synechococcus elongatus PCC 7942, iModulonDB, dataset elprecise300

Category: uncharacterized
Method: independent component analysis of an RNA expression compendium
Expression variance explained: 1.83%

Member genes:
- Synpcc7942_0091
- Synpcc7942_0196
- Synpcc7942_0197
- Synpcc7942_0217
- Synpcc7942_0243
- Synpcc7942_0259
- Synpcc7942_0294
- Synpcc7942_0297
- Synpcc7942_0327
- Synpcc7942_0328
- Synpcc7942_0329
- Synpcc7942_0364
- Synpcc7942_0385
- Synpcc7942_0407
- Synpcc7942_0535
- Synpcc7942_0672
- Synpcc7942_0673
- Synpcc7942_0674
- Synpcc7942_0698
- Synpcc7942_0882
- Synpcc7942_0893
- Synpcc7942_0920
- Synpcc7942_0942
- Synpcc7942_0970
- Synpcc7942_1002
- Synpcc7942_1047
- Synpcc7942_1048
- Synpcc7942_1049
- Synpcc7942_1050
- Synpcc7942_1051
- Synpcc7942_1052
- Synpcc7942_1053
- Synpcc7942_1054
- Synpcc7942_1090
- Synpcc7942_1120
- Synpcc7942_1214
- Synpcc7942_1225
- Synpcc7942_1249
- Synpcc7942_1250
- Synpcc7942_1322
- Synpcc7942_1353
- Synpcc7942_1389
- Synpcc7942_1439
- Synpcc7942_1453
- Synpcc7942_1512
- Synpcc7942_1630
- Synpcc7942_1637
- Synpcc7942_1778
- Synpcc7942_1822
- Synpcc7942_1839
- Synpcc7942_1840
- Synpcc7942_1845
- Synpcc7942_1858
- Synpcc7942_1867
- Synpcc7942_1868
- Synpcc7942_1983
- Synpcc7942_1987
- Synpcc7942_1996
- Synpcc7942_1997
- Synpcc7942_2010
- Synpcc7942_2030
- Synpcc7942_2088
- Synpcc7942_2127
- Synpcc7942_2137
- Synpcc7942_2158
- Synpcc7942_2164
- Synpcc7942_2188
- Synpcc7942_2342
- Synpcc7942_2343
- Synpcc7942_2352
- Synpcc7942_2362
- Synpcc7942_2413
- Synpcc7942_2414
- Synpcc7942_2416
- Synpcc7942_2425
- Synpcc7942_2503
- Synpcc7942_B2645
